# G28681TP

Organism: Homo sapiens
Source: Enrichr library GlyGen Glycosylated Proteins 2022
Set type: proteins carrying a glycan
Resource: https://www.glygen.org/

Genes (10):
ATRN, EPHA2, FLT1, FSIP2, ITGA3, JAM3, MAN2B1, MMRN1, STAB1, ZNHIT6
